# Halal syndrome

Organism: Homo sapiens
Source: Enrichr library Rare Diseases AutoRIF ARCHS4 Predictions
Set type: genes associated with a disease
Resource: https://amp.pharm.mssm.edu/geneshot/

Genes (200):
GBF1, CIC, USP19, ZNF865, PLCG1, DGCR2, CFL1, GCN1, NDOR1, NOP9, TLN1, TKT, PGAM1, HNRNPUL2-BSCL2, DNM2, PTPN23, CLUH, CHPF2, PRPF8, PRRC2B, FAAP100, DIDO1, PLXNB2, ZC3H7B, NELFB,
MOGS, SREBF2, MYO1C, NACC1, ANKRD52, CCAR2, DHX37, CABIN1, PPP2R1A, TRRAP, ADAR, FBRS, MYH9, SRRM2, AKT1, SDF4, HCFC1, LMNB1, MYO9B, LCP1, SBNO2, UBTF, TGFB1, SEPTIN9, TPM4,
FSCN1, NOTCH1, RPTOR, GAK, MOB3A, PTBP1, CSNK1G2, TUBB, GANAB, ANXA6, CHD3, PACS1, SBF1, HNRNPL, EEF2, FLNA, RNF40, RARA, PRMT2IP, RAB35, DBN1, TBC1D9B, PRRC2A, XPO6, REXO1,
KHSRP, PKM, GNB1, SF3A2, PDLIM7, CLPTM1, MLLT1, CSK, FBXL19, LRP10, MSN, NDST1, TRIM28, PRR12, KDM2A, SF1, HTT, PRKCSH, WDR6, KLF16, LMNB2, TNRC18, LASP1, POLR2A, BCL9L,
PPP1R9B, XAB2, ATXN7L3, PKN1, RAVER1, BAG6, PKD1P1, GNB2, UBA1, ZYX, PCNX3, SCAF1, EXOC7, KDM5C, POM121, PIEZO1, PPP5C, SEC16A, SCRIB, SRCAP, NUMA1, SMG5, TAOK2, ZDHHC5, NBEAL2,
GATAD2A, SEMA7A, ACTN4, INTS1, PACSIN2, ACTN1, OGFR, HNRNPUL1, MINK1, FLII, SYMPK, SZRD1, CHMP1A, CENPB, INCENP, CMTR1, MGRN1, SLC4A2, ATXN2L, DAPK3, ERF, STRN4, TRAF7, ARHGEF18, ILF3,
CNN2, SEC61A1, INPPL1, GRK2, PHRF1, CHERP, LMNA, NCOR2, PPP1R18, SH3BP5L, MARK2, ZMIZ2, ANAPC2, CNOT3, KDM4B, GNAI2, TRAPPC10, COTL1, VCP, CPSF7, BLTP2, SEC24C, PPAN-P2RY11, ATN1, USP5,
PPP6R1, MPRIP, EIF4G1, UPF1, PNPLA6, PRPF19, TYK2, RANGAP1, RALY, RPS6KA4, ACTR2, CAPN1, DCAF15, PXN, MYBBP1A, DHX34, SUPT6H, SUPT5H, SUN2, U2AF2, CARM1, WDR1, RP11-958N24.1, VASP, SART1
